# pterosphenoid

Organism: Danio rerio
Source: Alliance of Genome Resources curated wild-type expression
Aspect: zebrafish anatomy

Paired cartilage bones, flat and hexagonal in shape that contact the orbitosphenoid anteriorly. Roofed by the frontal and bordered posteriorly by the prootic and sphenotic, the pterosphenoid bears foramina that accommodate branches of the trigeminal and facial nerves.

Genes expressed here (4):
- bglap (bone gamma-carboxyglutamate protein): (Adult, RNA in situ) PMID:29630949
- ptch1 (patched 1): (Adult, RNA in situ) PMID:29630949
- fgfr3 (fibroblast growth factor receptor 3): (Adult, RNA in situ) PMID:29630949; (Larval:Days 21-29, RNA in situ) PMID:29630949
- col1a1a (collagen, type I, alpha 1a): (Adult, RNA in situ) PMID:29630949

Identifier: ZFA:0000419
Synonyms: pterosphenoids
Parent terms: is a endochondral bone; part of sphenoid region; part of chondrocranium
